# MEF2A (myocyte enhancer factor 2A)

Organism: Homo sapiens
Source: ChEA3 tissue library, adipose
Content: genes co-expressed with the factor in samples of this tissue

Co-expressed genes (300):
DDX5, RNF38, QKI, PICALM, PAFAH1B1, HNRNPA3, TSPAN7, FBXO11, PUM2, MBNL1, ZMYND11, HNRNPH1, HNRNPA2B1, MSL2, DACH1, ZBTB18, VEZF1, BMP5, OSBPL9, PLCB4, MTF2, MBNL2, MSANTD2, PTBP2, SRSF5,
LUC7L2, GGNBP2, ENTREP1, YTHDC1, HDC, CCNT2, EFNB2, FGFR2, TTC19, HNRNPK, SGMS1, TOMM20P2, DDX3X, HNRNPA1L2, SF3B1, CNBP, GPBP1, ABI1, RANP4, CPEB4, SLC10A6, BET1P1, TMEM252, PUM1, TSPAN2,
HMGB1, SEMA6D, CRIP3, RBM39, ZNF326, SRSF10, DPP8, PRP4K, CAB39, CTBP2P7, GUCY1B1, WAC, MSN, TEK, H3-3B, IGIP, ATP8A1, NONOP2, UBE2D3, CPEB3, SMAD4, SP3, KMT5B, RSBN1, SYNJ1,
KPNA4, RBM26, PAPOLA, VPS54, AGER, MSL1, WWP1, DYRK1A, PRKCH, CTD-2623N2.3, VDAC2P2, FASLG, PPM1A, CTNNA1, PON1, MAGI3, UBE2B, WDR26, RAP1B, TNRC6A, DNAI2, LRCH1, SP4, RP11-490K7.4, MFSD6,
TAPT1, RAB6C, VAV3, FOLH1, PPP4R3A, CNOT6L, FLT1P1, TUBB8, RAP1AP, PRORSD1P, PTPN2P2, SUMO4, KDM7A, EWSR1, SLAIN2, RP11-137N23.1, SPAG9, RP11-411B10.8, S1PR1, RP11-615I2.3, POTEJ, KBTBD2, ACTG1P21, CFL1P4, SAR1AP1,
EIF1P4, CNN2P10, GNAI2P1, KAT2B, RP11-482L11.1, DAZAP2P1, RP11-804H8.5, CYCSP52, CTC-512J14.7, DNAJA1P3, SERBP1P3, AL138479.3, DNAJA1P5, CTD-2350C19.5, ITSN2, ACTBL2, RP11-416L21.2, HNRNPA1P56, RP11-166J22.1, HLA-DRB8, HNRNPH1P3, CDC42P5, PKP4, KRT8P24, HNRNPA3P15,
HMGB1P12, RP11-481K9.4, RNF19A, EIF1P7, UBBP1, KRIT1, POTEKP, LIPJ, ACTBP11, SEPTIN7P8, H3-5, RP11-305L7.5, ACTBP2, PGAM1P2, HNRNPA3P2, RAP1BP1, FCF1P6, RPL7L1P12, AC005795.1, KRT8P45, RP11-367J7.4, SUMO1P1, CLIC1P1, RP11-512F24.1, RP6-218J18.2,
FCHO2, SHC1P1, RP11-30P6.1, RP11-28P17.3, FBXW2, RP11-618N24.1, CALM2P3, RAPGEF5, PHF2P2, AFTPH, RPL21P6, RP11-447H19.1, CTD-2313D3.1, EIF4G2, RP11-574M7.2, TUBB1P1, RP11-490K7.1, PFN1P11, HSP90AB6P, HMGN2P40, RAB14, PTP4A1P2, EIF4A1P6, RP11-613H2.2, EIF5P1,
PSMC1P8, RP11-775J23.2, TCF4, ACTN4P1, RPS23P7, MYL6P5, USP4, RP11-1084J3.1, MYL6P2, PKP4P1, UBE2D3P1, SEC14L3, CDV3P1, RPL18P13, KLF2P3, HNRNPA1P64, RP11-452K20.1, AC139143.2, RP11-1217F2.1, RP4-803A2.1, PSMC1P3, RP11-641C17.1, HNRNPA1P43, RP11-77I22.4, TUBB4BP7,
NUCKS1P1, AC004854.5, PPP1R2P6, SLC25A5P5, HNRNPA1P18, RP11-795H16.2, RP5-836E8.1, ACTG1P9, HSP90AA5P, ARL6IP1P1, HNRNPA1P46, CREBZF, SDC4P, RP11-147K6.2, RP11-759L5.2, THOC1, ACTR3P3, CTB-85P21.1, ACTG1P17, B3GNT2P1, CTD-2501O3.2, BTF3L4P3, RP3-486I3.4, PRPF38AP1, RPS15AP9,
PPP1R2P5, RPS4XP10, KLHL23, TUBB8P6, UBBP4, HNRNPH1P2, RP11-177C12.4, RP4-580O19.2, RP11-343B5.1, RP3-406A7.1, FLI1, RP11-329A14.2, RHBDF1P1, RANP8, PSMC1P11, CLIC4P3, RPL34P33, KRT8P5, RPL31P11, AC083862.6, CPNE8, RP5-1158E12.2, AC091654.7, H3P38, BTF3P7,
SON, YWHAQP7, PKLR, TUBB8P9, RP11-265B8.5, AC125238.2, RP11-126D17.1, RPL21P13, RPSAP31, BRD7P5, HNRNPKP3, RPL29P24, RP4-775C13.1, RP11-446E9.1, C1GALT1P1, SEMA3E, RP1-182O16.1, RPS3AP22, AC009502.1, MSNP1, NPM1P43, RPL10L, CTNNA1P1, KRT18P43, CCT4P1
